Gene list: LINC02719
Species: Homo sapiens
Database: Enrichr library lncHUB lncRNA Co-Expression
Set type: genes whose expression correlates most with the named gene across public RNA-seq samples
Resource: https://amp.pharm.mssm.edu/lnchub/

Genes (100):
- ACCSL (1-aminocyclopropane-1-carboxylate synthase homolog (inactive) like)
- ACSBG2 (acyl-CoA synthetase bubblegum family member 2)
- ACTL7A (actin like 7A)
- ACTL7B (actin like 7B)
- ACTL9 (actin like 9)
- ACTRT2 (actin related protein T2)
- AGPAT1 (1-acylglycerol-3-phosphate O-acyltransferase 1)
- ANKRD53 (ankyrin repeat domain 53)
- ANKRD7 (ankyrin repeat domain 7)
- ARL2 (ARF like GTPase 2)
- BOD1L2 (biorientation of chromosomes in cell division 1 like 2)
- BPIFA3 (BPI fold containing family A member 3)
- C10orf62 (chromosome 10 open reading frame 62)
- C10orf90 (chromosome 10 open reading frame 90)
- C16orf78 (chromosome 16 open reading frame 78)
- C16orf82 (chromosome 16 open reading frame 82)
- C16orf96 (chromosome 16 open reading frame 96)
- C19orf47 (chromosome 19 open reading frame 47)
- CABLES1 (Cdk5 and Abl enzyme substrate 1)
- CAPZA3 (capping actin protein of muscle Z-line subunit alpha 3)
- CCDC116 (coiled-coil domain containing 116)
- CCDC42 (coiled-coil domain containing 42)
- CCDC70 (coiled-coil domain containing 70)
- CDK2 (cyclin dependent kinase 2)
- CETN1 (centrin 1)
- CIMIP4 (ciliary microtubule inner protein 4)
- CLCN7 (Cl-/H+ antiporter 7)
- CLEC3B (C-type lectin domain family 3 member B)
- CMTM2 (CKLF like MARVEL transmembrane domain containing 2)
- DKKL1 (dickkopf like acrosomal protein 1)
- ESS2 (ess-2 spliceosome associated protein)
- ETV2 (ETS variant transcription factor 2)
- EXOSC7 (exosome component 7)
- FAHD2B (fumarylacetoacetate hydrolase domain containing 2B)
- FKBPL (FKBP prolyl isomerase like)
- FNDC8 (fibronectin type III domain containing 8)
- GAPDHS (glyceraldehyde-3-phosphate dehydrogenase, spermatogenic)
- GDPD5 (glycerophosphodiester phosphodiesterase domain containing 5)
- GK2 (glycerol kinase 2)
- GPANK1 (G-patch domain and ankyrin repeats 1)
- H1-7 (H1.7 linker histone)
- HACL2 (2-hydroxyacyl-CoA lyase 2)
- HMGB4 (high mobility group box 4)
- IQCF3 (IQ motif containing F3)
- IRGC (immunity related GTPase cinema)
- KIF2B (kinesin family member 2B)
- KRTAP15-1 (keratin associated protein 15-1)
- LDHC (lactate dehydrogenase C)
- LELP1 (late cornified envelope like proline rich 1)
- LSM2 (LSM2 homolog, U6 small nuclear RNA and mRNA degradation associated)
- LYRM4 (LYR motif containing 4)
- MINDY3 (MINDY lysine 48 deubiquitinase 3)
- MS4A15 (membrane spanning 4-domains A15)
- NARF (nuclear prelamin A recognition factor)
- NELFE (negative elongation factor complex member E)
- OR7A5 (olfactory receptor family 7 subfamily A member 5)
- OR7C1 (olfactory receptor family 7 subfamily C member 1)
- OSTN (osteocrin)
- P3R3URF (PIK3R3 upstream open reading frame)
- PDHA2 (pyruvate dehydrogenase E1 subunit alpha 2)
- PEX39 (peroxisomal biogenesis factor 39)
- PGK2 (phosphoglycerate kinase 2)
- PHF7 (PHD finger protein 7)
- PMEL (premelanosome protein)
- POM121L12 (POM121 transmembrane nucleoporin like 12)
- PPP3R2 (protein phosphatase 3 regulatory subunit B, beta)
- PPT2 (palmitoyl-protein thioesterase 2)
- PPT2-EGFL8 (PPT2-EGFL8 readthrough (NMD candidate))
- PRL (prolactin)
- PRM1 (protamine 1)
- PRM2 (protamine 2)
- PRM3 (protamine 3)
- PRR30 (proline rich 30)
- PRSS12 (serine protease 12)
- RBAK-RBAKDN (RBAK-RBAKDN readthrough)
- RPUSD3 (RNA pseudouridine synthase D3)
- SCP2D1 (SCP2 sterol binding domain containing 1)
- SLC25A41 (solute carrier family 25 member 41)
- SLC7A4 (solute carrier family 7 member 4)
- SNX8 (sorting nexin 8)
- SOX10 (SRY-box transcription factor 10)
- SPATA31A1 (SPATA31 subfamily A member 1)
- SPATA31A3 (SPATA31 subfamily A member 3)
- SPATA31A5 (SPATA31 subfamily A member 5)
- SPATA31A7 (SPATA31 subfamily A member 7)
- SPEM1 (spermatid maturation 1)
- SPEM2 (SPEM family member 2)
- SSMEM1 (serine rich single-pass membrane protein 1)
- TAS2R16 (taste 2 receptor member 16)
- TEX38 (testis expressed 38)
- TEX44 (testis expressed 44)
- TEX48 (testis expressed 48)
- TFAP2A (transcription factor AP-2 alpha)
- TMCO5A (transmembrane and coiled-coil domains 5A)
- TPD52L3 (TPD52 like 3)
- TSSK2 (testis specific serine kinase 2)
- UBQLN3 (ubiquilin 3)
- VAT1 (vesicle amine transport 1)
- ZBTB9 (zinc finger and BTB domain containing 9)
- ZNRF4 (zinc and ring finger 4)
